vesicoureteral reflux
Homo sapiens, Harmonizome dataset GAD Gene-Disease Associations

A ureteral disease characterized by backward flow of urine from the urinary bladder into the ureter. (Human Disease Ontology, DOID_9620)

Set type: disease
Association: gene-disease associations curated from genetic association studies
Measurement: genetic association by data aggregation from genome-wide association and other genetic association studies

Genes (7):
ACE AGTR1 AGTR2 KLK1 TGFB1 UPK1A UPK3A
